Organism: Rattus norvegicus
Source: miEAA, miRTarBase mature

microRNAs (2):
rno-miR-190a-5p, rno-miR-27b-3p

microRNA set: Pappa1
